Set: BLK
Species: Homo sapiens
Database: Harmonizome dataset Kinase Library Tyrosine Kinome Atlas
Description: BLK proto-oncogene, Src family tyrosine kinase. This gene encodes a nonreceptor tyrosine-kinase of the src family of proto-oncogenes that are typically involved in cell proliferation and differentiation. The protein has a role in B-cell receptor signaling and B-cell development. The protein also stimulates insulin synthesis and secretion in response to glucose and enhances the expression of several pancreatic beta-cell transcription factors. [provided by RefSeq, Aug 2010] (NCBI Entrez Gene Database, 640)
Set type: kinase
Association: substrate-kinase associations from high-thorughput and low-thoroughput phosphoproteomics data
Measurement: protein expression by mass spectrometry

Genes (100):
CSNK2A2, RFTN1, ARHGEF15, MCC, RRM1, FHIT, LILRB1, ANKRD26, KAT2B, PCYOX1, EXPH5, PPBP, DAPP1, ZCCHC3, GTF2E1, LSM14B, CLEC12B, EPB41L5, MAGI1, LANCL1, KAT2A, CEACAM3, VCP, ABCC2, LILRB2,
LOC102725035, KLC3, DPH6, SCAF8, PILRA, KIF26A, PRRC2B, RABGAP1L, TAMALIN, PHKB, MTHFD1L, SNRNP200, LNPEP, CHERP, RAC1, MTMR10, ARHGEF10, MACO1, MS4A2, RBM25, N4BP3, FBXO9, PDCD4, JUN, VPS35,
PLCL2, FCRL6, TRIM25, AFG2B, COPB2, LY9, TRIP11, ZNF512, GMPPA, FKBP6, ELP3, RPL36AL, ASPM, MLEC, GPR19, SIPA1L1, UBE2E3, UBE2E2, UBE2E1, RGS10, DOK3, IKZF3, ARVCF, ACOX1, ENO2,
KIF20A, ATG4B, FCMR, CYP19A1, TENT4A, FES, MTO1, ABCF1, EPHA7, LY6G6F, DNAJB4, DHX30, RABL6, PARD6B, PAG1, THEMIS2, TEX2, CEP89, PAFAH1B1, RGS14, AP1B1, RPS10-NUDT3, RPS10, SH3GLB1, LRBA
